GO term: negative regulation of adenylate cyclase-activating G protein-coupled receptor signaling pathway
Species: Mus musculus
Database: Gene Ontology annotations
Description: Any process that stops, prevents or reduces the frequency, rate or extent of an adenylate cyclase-activating G protein-coupled receptor signaling pathway.
Identifier: GO:0106072
Synonyms: negative regulation of adenylate cyclase-activating G-protein coupled receptor signaling pathway
Parent terms: is a negative regulation of G protein-coupled receptor signaling pathway; is a regulation of adenylate cyclase-activating G protein-coupled receptor signaling pathway
Regulates: negatively regulates adenylate cyclase-activating G protein-coupled receptor signaling pathway
Child terms with annotated genes: negative regulation of adenylate cyclase-activating adrenergic receptor signaling pathway (5)
Aspect: biological process
Evidence codes: IDA direct assay; IEA electronic annotation; ISO sequence orthology; ISS sequence or structural similarity

Genes annotated directly (3):
- a (nonagouti): involved in, IDA PMID:7935841
- Mgrn1 (mahogunin, ring finger 1): involved in, ISS; ISO
- Pde2a (phosphodiesterase 2A, cGMP-stimulated): involved in, ISS; ISO

Genes annotated directly: involved in, ISO (8):
Sstr4, Pde4d, Oprm1, Grk5, Ptger3, Mrap, Oprl1, Grk2

Genes annotated directly: involved in, IEA; ISO (4):
Aplp1 Mrap2 Agrp Pde3a

Further genes annotated to more specific terms (5):
Atp2b4, Pde4b, Crtc3, Arrdc3, Gnai2
